# congenital stationary night blindness 1C

Organism: Drosophila melanogaster
Source: Alliance of Genome Resources disease annotations
Evidence codes: IEA electronic annotation

A congenital stationary night blindness characterized by autosomal recessive that has material basis in homozygous or compound heterozygous mutation in the TRPM1 gene on chromosome 15q13-q14.

Associated genes (1):
- Trpm (Transient receptor potential cation channel, subfamily M): implicated via orthology, IEA based on TRPM1 (Hsa), Trpm1 (Mmu)

Identifier: DOID:0110867
Synonyms: congenital stationary night blindness 1C autosomal recessive; congenital stationary night blindness, type 1C; CSNB1C; CSNB, complete, autosomal recessive; TRPM1-related condition; TRPM1-RELATED DISORDERS
Parent terms: is a congenital stationary night blindness; is a autosomal recessive disease
